Carbonic anhydrase IX (CA-IX)
Therapeutic Target Database, clinical trial target

Gene: CA9
Synonyms: Renal cell carcinoma-associated antigen G250; RCC-associated antigen G250; PMW1; P54/58N; Membrane antigen MN; MN; G250 antigen (MN/CA IX/G250); G250; Carbonic anhydrase 9; Carbonate dehydratase IX; CAIX
Class: Alpha-carbonic anhydrase
EC number: EC 4.2.1.1
Function: Participates in pH regulation. May be involved in the control of cell proliferation and transformation. Appears to be a novel specific biomarker for a cervical neoplasia. Reversible hydration of carbon dioxide.

Drugs by highest clinical status
Phase 3: PARABEN (inhibitor); Curcumin (inhibitor)
Phase 2/3: PHENOL (inhibitor)
Phase 2: INDISULAM (modulator); Girentuximab I-124 (enhancer); Coumate (inhibitor)
Phase 1: BAY 79-4620; 90Y-cG250; SULFAMIDE (inhibitor)
Patented: PMID30074415-Compound-GS3 (inhibitor); Sulfonamide-thiadiazole derivative 2 (inhibitor); Sulfonamide derivative 12 (inhibitor); PMID30074415-Compound-12 (inhibitor); Sulfonamide-thiadiazole derivative 1 (inhibitor); FERULIC ACID (inhibitor)
Discontinued in Phase 1: CA9-ADC
Terminated: SPERMINE (inhibitor)
Investigative: 2-(benzyloxyamino)-N-hydroxyacetamide (inhibitor); 6-Acetyl-7-ethoxy-2H-chromen-2-one (inhibitor); 7-ethoxy-8-propionyl-2H-chromen-2-one (inhibitor); 6-Acetyl-7-hydroxy-2H-chromen-2-one (inhibitor); 8-acetyl-7-propoxy-2H-chromen-2-one (inhibitor); 6-acetyl-7-methoxy-2H-chromen-2-one (inhibitor); 8-acetyl-7-ethoxy-2H-chromen-2-one (inhibitor); 2-(benzyloxyamino)-N-hydroxy-3-methylpentanamide (inhibitor); 8-acetyl-7-butoxy-2H-chromen-2-one (inhibitor); BICARBONATE (inhibitor); (4-sulfamoylphenylethylthioureido)fluorescein (inhibitor); 7-hydroxy-8-propionyl-2H-chromen-2-one (inhibitor); 7-hydroxy-6-propionyl-2H-chromen-2-one (inhibitor); 8-acetyl-7-methoxy-2H-chromen-2-one (inhibitor); 6-acetyl-7-propoxy-2H-chromen-2-one (inhibitor); 8-Acetyl-7-hydroxy-2H-chromen-2-one (inhibitor); 8-acetyl-7-(benzyloxy)-2H-chromen-2-one (inhibitor); 7-methoxy-8-propionyl-2H-chromen-2-one (inhibitor); 8-Propionyl-7-propoxy-2H-chromen-2-one (inhibitor); 4-(4'-N-Methylphenyl)diazenylbenzenesulfonamide (inhibitor); 7-hydroxycoumarin (inhibitor); 2-(N''-Acetyl-hydrazino)-benzenesulfonamide (inhibitor); 2-Hydrazinocarbonyl-benzenesulfonamide (inhibitor); 2-Sulfamoyl-benzoic acid methyl ester (inhibitor); Sodium phenylaminomethanesulfonate (inhibitor); 1,4-phenylene disulfamate (inhibitor); Quinoline-8-sulfonamide (inhibitor); Sodium N-methylphenylaminomethanesulfonate (inhibitor); Sulfamic acid 4-sulfamoyloxymethyl-benzyl ester (inhibitor); 2-(benzyloxyamino)-N-hydroxyhexanamide (inhibitor); 2-acetamido-5-sulfonamidoindane (inhibitor); 1-acetamido-5-sulfonamidoindane (inhibitor); 2-Mercapto-N-(4-sulfamoyl-phenyl)-benzamide (inhibitor); 3-Chloro-4-hydrazino-benzenesulfonamide (inhibitor); 3-Fluoro-4-hydrazino-benzenesulfonamide (inhibitor); 2,2-Dimethyl-N-(4-sulfamoyl-phenyl)-propionamide (inhibitor); Sulfamic acid 4-sulfamoyloxy-butyl ester (inhibitor); 4-((4-hydroxyphenyl)diazenyl)benzenesulfonamide (inhibitor); ACETYLSULFANILAMIDE (inhibitor); 2-(4-chlorobenzyloxyamino)-N-hydroxyacetamide (inhibitor); Sulfamic acid 7-sulfamoyloxy-heptyl ester (inhibitor); Aminobenzolamide derivative (inhibitor); 2-(4-chlorobenzyloxyamino)-N-hydroxyhexanamide (inhibitor); Sulfamic acid 16-sulfamoyloxy-hexadecyl ester (inhibitor); Sulfamic acid 3-sulfamoyloxy-phenyl ester (inhibitor); 2-valproylamido-5-sulfonamidoindane (inhibitor); 2-nonylamido-5-sulfonamidoindane (inhibitor); N-(4-sulfamoylphenylethyl)-4-sulfamoylbenzamide (inhibitor); Sulfamic acid 12-sulfamoyloxy-dodecyl ester (inhibitor); 2-ethylamido-5-sulfonamidoindane (inhibitor); Azide (inhibitor); NSC-654077 (inhibitor); 3-(4'-Hydroxyphenyl)diazenylbenzenesulfonamide (inhibitor); 3-((4-hydroxyphenyl)diazenyl)benzenesulfonamide (inhibitor); 2-Morpholin-4-yl-N-(4-sulfamoyl-phenyl)-acetamide (inhibitor); 3-mercapto-N-(4-sulfamoyl-phenyl)-propionamide (inhibitor); 2-(4-chlorobenzyloxyamino)-N-hydroxypropanamide (inhibitor); 1-cyclohexylamido-5-sulfonamidoindane (inhibitor); 3-((4-aminophenyl)diazenyl)benzenesulfonamide (inhibitor); 2-cyclohexylamido-5-sulfonamidoindane (inhibitor)
Investigative: N-(5-Mercapto-[1,3,4]thiadiazol-2-yl)-acetamide (inhibitor); 2-pentafluorophenylamido-5-sulfonamidoindane (inhibitor); 1-valproylamido-5-sulfonamidoindane (inhibitor); PHENYLSULFAMATE (inhibitor); 4-ethynyl benzene sulfonamide (inhibitor); 1-pentafluorophenylamido-5-sulfonamidoindane (inhibitor); 2-propylamido-5-sulfonamidoindane (inhibitor); 4-Hydrazinocarbonyl-benzenesulfonamide (inhibitor); 2-butylamido-5-sulfonamidoindane (inhibitor); N-(4-Sulfamoyl-phenyl)-isobutyramide (inhibitor); HYDROSULFIDE (inhibitor); Sulfamic acid 6-sulfamoyloxy-hexyl ester (inhibitor); 5-Amino-[1,3,4]thiadiazole-2-thiol (inhibitor); 4-fluoro-N-(4-sulfamoylbenzyl)benzenesulfonamide (inhibitor); 4-Methoxy-3-pyridinesulfonamide (inhibitor); 4-Methanesulfonylamino-benzenesulfonamide (inhibitor); 3-bromophenyl-difluoromethanesulfonamide (inhibitor); 4-(N-Oxide-2-pyridylthio)pyridine-3-sulfonamide (inhibitor); (2-bromophenyl)difluoromethanesulfonamide (inhibitor); 1-Benzyl-1,4-dihydro-4-oxo-3-pyridinesulfonamide (inhibitor); 4-(4-Cyanophenoxy)-3-pyridinesulfonamide (inhibitor); 7-phenethoxy-2H-chromen-2-one (inhibitor); 1,4-Dihydro-1-methyl-4-oxo-3-pyridinesulfonamide (inhibitor); ETHOXYCOUMARIN (inhibitor); 4-methylphenyl-difluoromethanesulfonamide (inhibitor); 3-(3-Phenyl-ureido)-benzenesulfonamide (inhibitor); PHENYLMETHANESULFONAMIDE (inhibitor); 4-(4-Fluorophenoxy)-3-pyridinesulfonamide (inhibitor); N-hydroxysulfamide (inhibitor); 4-[2-(3-Phenyl-ureido)-ethyl]-benzenesulfonamide (inhibitor); 1-(3,4-dichlorophenyl)-3-hydroxyurea (inhibitor); 4-nitrophenyl-difluoromethanesulfonamide (inhibitor); (4-bromophenyl)difluoromethanesulfonamide (inhibitor); N-(4-Sulfamoyl-phenyl)-butyramide (inhibitor); N-(4-Sulfamoyl-phenyl)-benzamide (inhibitor); N-(4-cyanophenyl)sulfamide (inhibitor); N-(4-Sulfamoyl-phenyl)-propionamide (inhibitor); N-(pentafluorophenyl)sulfamide (inhibitor); Pentanoic acid (4-sulfamoyl-phenyl)-amide (inhibitor); 2,2,2-Trifluoro-N-(4-sulfamoyl-phenyl)-acetamide (inhibitor); PHENYLDIFLUOROMETHANESULFONAMIDE (inhibitor); 4-Benzenesulfonylamino-benzenesulfonamide (inhibitor); 4-azidobenzenesulfonamide (inhibitor); Prop-2-ynyl 4-sulfamoylbenzoate (inhibitor); 7-(benzyloxy)-2H-chromen-2-one (inhibitor); 4-(Cyanomethylthio)pyridine-3-sulfonamide (inhibitor); N-propynyl amidebenzenesulphonide (inhibitor); 4-(2-Propynylthio)pyridine-3-sulfonamide (inhibitor); 4,4'-thiodipyridine-3-sulfonamide (inhibitor); SULFAMATE (inhibitor); 4-Ethoxy-3-pyridinesulfonamide (inhibitor); 4-(2-Methyl-8-quinolinoxy)-3-pyridinesulfonamide (inhibitor); 4-(Quinolinoxy)-3-pyridinesulfonamide (inhibitor); 8-methoxy-2-oxo-2H-chromene-3-carboxylic acid (inhibitor); 4-Benzythiopyridine-3-sulfonamide (inhibitor); 4-(Allylamino)-3-pyridinesulfonamide (inhibitor); N1-(2-aminoethyl)ethane-1,2-diamine (inhibitor); SACCHARIN (inhibitor); 2-hydrazinylbenzenesulfonamide (inhibitor); 4-Methylthiopyridine-3-sulfonamide (inhibitor)
Investigative: 7-butoxy-2H-chromen-2-one (inhibitor); 7-propoxy-2H-chromen-2-one (inhibitor); 4-(Methylhydrazino)-3-pyridinesulfonamide (inhibitor); 4-(5-Methyl-2-pirazolino)-3-pyridinesulfonamide (inhibitor); 7-methoxy-2-oxo-2H-chromene-4-carboxylic acid (inhibitor); 4-(2-aminopyrimidin-4-ylamino)benzenesulfonamide (inhibitor); 4-Hydrazino-3-pyridinesulfonamide (inhibitor); 4-(Carbamolymethylthio)pyridine-3-sulfonamide (inhibitor); 4-amino-N-(4-sulfamoylbenzyl)benzenesulfonamide (inhibitor); 4-amino-6-chlorobenzene-1,3-disulfonamide (inhibitor); P-toluenesulfonamide (inhibitor); 6-methoxy-2-oxo-2H-chromene-3-carboxylic acid (inhibitor); 4-(2-Hydroxy-ethyl)-benzenesulfonamide (inhibitor); Ethyl 7-methoxy-2-oxo-2H-chromene-3-carboxylate (inhibitor); 2-oxo-2H-thiochromene-3-carboxylic acid (inhibitor); 2-oxo-2H-chromene-3-carboxylic acid (inhibitor); 3-Amino-benzenesulfonamide (inhibitor); 2-Amino-benzenesulfonamide (inhibitor); N1-(naphthalen-1-yl)ethane-1,2-diamine (inhibitor); 4-(2-AMINOETHYL)BENZENESULFONAMIDE (inhibitor); 4-(hydroxymethyl)benzenesulfonamide (inhibitor); Hexane-1,6-diamine (inhibitor); Carzenide (inhibitor); 6-methyl-2-oxo-2H-chromene-3-carboxylic acid (inhibitor); 6-(hydroxymethyl)-2H-chromen-2-one (inhibitor); 6-Hydroxy-benzothiazole-2-sulfonic acid amide (inhibitor); HERNIARIN (inhibitor); Decane-1,10-diyl disulfamate (inhibitor); 4-Amino-3-iodo-benzenesulfonamide (inhibitor); Pentane-1,5-diamine (inhibitor); COUMARIN (inhibitor); 4-Amino-3-fluoro-benzenesulfonamide (inhibitor); Octyl sulfamate (inhibitor); Decyl sulfamate (inhibitor); P-Coumaric Acid (inhibitor); Octane-1,8-diyl disulfamate (inhibitor); BENZOLAMIDE (inhibitor); 2,4-Disulfamyltrifluoromethylaniline (inhibitor); 6-(aminomethyl)-2H-chromen-2-one (inhibitor); 4-Hydrazino-benzenesulfonamide (inhibitor); 4-Amino-3-bromo-benzenesulfonamide (inhibitor); Syringic Acid (inhibitor); CL-5343 (inhibitor); 4-Amino-3-chloro-benzenesulfonamide (inhibitor); CATECHIN (inhibitor); GALLICACID (inhibitor); MMI270 (inhibitor); ELLAGIC ACID (inhibitor)
